# negative regulation of bleb assembly

Organism: Rattus norvegicus
Source: Gene Ontology annotations
Aspect: biological process
Evidence codes: IMP mutant phenotype

Any process that stops, prevents or reduces the frequency, rate or extent of bleb assembly.

Genes annotated directly (1):
- Actr3 (actin related protein 3): involved in, IMP PMID:22786929

Identifier: GO:1904171
Synonyms: down regulation of bleb assembly; down regulation of cell blebbing; down-regulation of bleb assembly; down-regulation of cell blebbing; downregulation of bleb assembly; downregulation of cell blebbing
Parent terms: is a negative regulation of plasma membrane bounded cell projection assembly; is a regulation of bleb assembly
Regulates: negatively regulates bleb assembly
